NCI-H146
Homo sapiens, Harmonizome dataset Klijn et al., Nat. Biotechnol., 2015 Cell Line Gene CNV Profiles

Small cell lung cancer cell line. (BRENDA Tissue and Enzyme Source Ontology, BTO_0003024)

Set type: cell line
Association: gene-cell line associations by copy number variation of gene across cell lines
Measurement: copy number variation by microarray

High copy number (1645):
SEC22A, GSK3B, LINC00901, FRMD1, KIF25-AS1, KIF25, HGC6.3, BBX, TMPRSS11A, UBA6, GNRHR, UBA6-DT, TMPRSS11D, LOC550113, TMPRSS11F, SYT14P1, FTLP10, TMPRSS11BNL, TMPRSS11B, TMPRSS11GP, MLLT10, PKIB, SERINC1, HSF2, AFDN,
NPHP3-AS1, TOPBP1, DNAJC1, LOC100507445, RNF217-AS1, TRMT11, SMPDL3A, ESCO1, SNRPD1, ABHD3, MIR320C1, GREB1L, FABP7, MIB1, RNF146, TRDN, TRAPPC8, MIR3144, LOC643542, AMBN, HTR3E, STAP1, HTR3C, STXBP5, CBLN2,
TMCC1-DT, B4GALT6, GINM1, NPHP3, KATNA1, NKAIN2, PPIL4, SUMO4, ZMYND11, MOXD1, TMEM244, C6orf58, ROCK1, MIR1-2, MIR133A1, LOC646778, PCMT1, NUP43, LATS1, ECHDC1, LOC400655, CBLB, LOC100505817, HINT3, CCDC178,
RIT2, RNF138, RNF125, MIR4465, TUBB8, SLC49A4, ASXL3, NMBR, ATP2C1, ASTE1, IQCB1, NOL4, STAG1, TAB2, DSEL, MIR5011, TPD52L1, DIPK2A, VTA1, TMCC1, RNF217, CDH19, FGF12, SLC25A52, MIR302F,
KC6, SNORD58C, MIR1539, CCDC102B, RNU6-39P, SOCS6, TMX3, LOC100505776, C18orf32, TMEM52B, EAF2, GABARAPL1, SYT4, ME2, ELAC1, RPL17-C18orf32, STXBP5L, LOC100129550, RTTN, ZNF407, ANKRD62, SDHDP1, DOK6, MIR5682, PLOD2,
LOC100507461, DNAJC19, SOX2, SOX2-OT, ATP13A3-DT, LOC100507033, CBFA2T2, OSBPL11, LOC100289361, PZP, SLC9C1, CD200, ALCAM, MIR4741, TFDP2, RBBP8, RPL17, KLRG1, TRAT1, FXR1, A2M, LINC00612, A2M-AS1, MIR924, MIR5583-2,
MIR5583-1, LINC00326, ATP8B1, LOC100505549, BORCS5, ACSM4, FECH, CD163L1, PZP2P, MIR1244-3, LINC00987, NARS1, TXNL1, RBM22P1, LINC01415, WDR7, CHST9, CD163, MBD2, PLSCR5, DUSP16, GK5, HBS1L, MIR3662, DYM,
EIF2A, SERP1, SELENOT, MIR4744, U2SURP, PCOLCE2, SPIRE1, OPA1-AS1, PSMG2, CEP76, SMAD2, LOC100506248, OPA1, IL1RAP, KLHL24, AKAP7, OLR1, CLEC7A, ATP13A4, MIR924HG, MAPK8IP3, TAS2R42, STYK1, LRP6, ACAP2,
MAGOHB, KIAA1328, MALT1, ATP13A3, MC4R, CLEC9A, YBX3, SNORA37, PRB3, POLI, C18orf54, STARD6, CLEC2A, LOC100506159, CD226, MIR3156-2, JPT2, MIR3177, CLEC12B, CLEC12A, FAM66C, ATR, CP, ZNF705A, FAM90A1,
CLEC1B, PTPN2, FAM86FP, LOH12CR2, LOC100507537, SULT1E1, XRN1, UBA5, SULT1B1, APOBEC1, CABS1, STATH, HTN3, CSN2, CSN1S1, KLRF2, HTN1, CSN3, CSN1S2AP, FDCSP, CSN1S2BP, PRR27, ODAM, CLEC2B, CLEC1A,
PMAIP1, DEFB118, MIR1269A, ADGRL3, LINC01252, LOC401134, SLC2A14, MUC7, TAS2R30, LOC100129361, TAS2R43, TAS2R45, OPRPN, PDPK1, KLRA1P, LOC652276, TECRL, SMR3A, CLEC4D, CLEC6A, TAS2R31, TAS2R46, KLRB1, LOC374443, PLSCR4,
PIGN, RELCH, TRPC1, KLRD1, LMF1, CLEC4E, PLS1, CRAMP1, NETO1, PRH1-PRR4, GDF3, KLRF1, GPR158, SMR3B, TAS2R19, GUCA1C, TAS2R68P, NANOGNB, NANOG, CLEC4C, SNHG33, LINC00937, ANKRD30B, DPPA3, IFT140,
UGT2A1, UGT2A2, AMTN, EPHA5-AS1, UGT2A3, DCC, UGT2B10, AQP4-AS1, ANKRD12, RALBP1, PPP4R1, CEMP1, MIR3178, EPHA5, ATP6V0C, CCNF, ABCA17P, P3H2, TAS2R10, PRR4, PRH1, TAS2R13, NTN3, AMDHD2, TEDC2,
TBC1D24, PRH2, TAS2R7, TAS2R20, TAS2R50, TAS2R14, TAS2R8, TAS2R9, SERPINB5, KLRC4-KLRK1, KLRK1, KLRC3, KLRC2, KLRC4, TWSG1, CD69, KLRC1, CLECL1, CLEC2D, SOX8, AHI1, PRB4, PHLPP1, MIR548AG1, KCNMB2,
PRR25, PRSS27, TRAPPC11, SPATA16, DCUN1D1, KCTD5, CCDC39, MSLNL, MSLN, MIR662, GNG13, RPUSD1, CHTF18, LINC02877, UGT2B4, MIR5186, SRRM2-AS1, VPS4B, ZNF75A, TMEM207, TIGD7, LINC00921, ZNF263, ATP11B, C2CD5,
MIR944, RHOT2, JMJD8, WDR24, FBXL16, STUB1, RHBDL1, SNORD58A, SNORD58B, ZFAND3, UNKL, GNPTG, TSR3, BAIAP3, UBE2I, CENPC, LOC100505609, CIAO3, CCDC78, GS52, METRN, HAGHL, ANTKMT, YEATS2, C1QTNF8,
SSTR5, SSTR5-AS1, MTCL3, SKIDA1, PEX5, SKIL, PRKCI, TMEM204, DEFB116, ZMAT3, KCNMB3, LOC100134368, C8orf33, USE1, NR2F6, OCEL1, SRRM2, MRPL34, WWC2, ABCA3, MCCC1, GMNC, AXIN1, SMAD4, FLYWCH1,
WDR90, LOC100130285, LOC100287175, MCRIP2, METTL26, ZNF252P-AS1, UGT2B7, SLX4, ZNF252P, DECR2, RNPS1, TTC14, MIR4717, MIR3677, MIR940, UGT2B28, CREBBP, OR1F1, SNX4, ECI1, EME2, MRPS34, NME3, SPSB3, NUBP2,
PLVAP, DDA1, GTPBP3, ANO8, DCTD, UQCC4, PYDC2, ABHD8, TMED10P1, MEFV, NME4, ANKRD30BL, FLJ42627, OR2C1, ZRANB3, ANKLE1, BABAM1, TMPRSS11E, YTHDC1, GREP1, PAQR4, PKMYT1, KREMEN2, CLDN9, USHBP1,
UGT2B15, LOC151121, RAB11FIP3, CIBAR1P2, IFT38, WWC2-AS2, TENM3, PIK3CA, NLRC3, SNAR-I, ST6GAL2, ZNF639, LEKR1, C16orf90, PGAP6, MIR5587, LINC00235, FAM234A, RGS11, FLYWCH2, CAPN15, KCNIP4, NPHP3-ACAD11, PHC3, WFIKKN1,
HCFC1R1, LOC100128770, BICDL2, THOC6, TBC1D32, CDKN2AIP, COPS8, TP63, UGGT1, UGT2B11, FAM168B, PLEKHB2, PDIA2, ARHGDIG, NLGN1, LRRFIP1, ARHGEF4, CCDC154, RAB40C, RWDD4, OR1F2P, ZNF200, CLDN16, MRPL28, HS6ST1,
IGFALS, RNU6-66P, TNFSF10, MYO9B, LUC7L, LRP11, R3HDM1, PRSS22, MGC45800, TAPT1, TNFRSF12A, BST2, MVB12A, RAMP1, PRSS30P, E4F1, CLDN6, MFN1, DNASE1L2, ERMARD, SUGP2, C6orf120, PHF10, LOC729088, DYNLT2,
GNB4, MIR3180-5, MIR4516, NCKAP5, TELO2, PKD1, CASKIN1, SNORD60, SNHG19, TRAF7, RAB26, RAB6D, HAGH, ELOB, PRSS33, MIR128-1, SCLY, LCT, LOC100507600, MCM6, UBXN4, MIR1225, DARS1, ZSCAN10, MMP25,
HBA1, HBQ1, TSC2, SERPINI2, LOC283914, LOC100507419, ZNF213, ZNF205-AS1, ZNF205, ZNF213-AS1, ERVK13-1, SAP130, MLST8, LOC389247, ING2, GHSR, PDCD10, RAB3GAP1, PGP, MTRNR2L4, ZNF174, ZSCAN32, BRICD5, MAP3K19, RSPO3,
RGPD4-DT, RGPD4, KCNIP4-IT1, CCDC138, PRKN, LOC284294, KLF5, ADCY9, CNTNAP5, UBE2F-SCLY, WDR27, SI, AADACP1, PRSS21, PRSS41, PIGQ, NHLRC4, SLITRK3, WDR49, FAHD1, PTX4, TRAP1, UBE2F, MIR1305, DPP10,
ZNF597, PRR35, UBN1, DNASE1, ARMC6, SLC25A42, MIR3176, CORO7-PAM16, CORO7, HPS3, SERPINI1, GLIS2, PAM16, MZT2B, LOC100653162, LOC389033, TUBA3E, RAB6C, RAB6C-AS1, SMPD4, FAR2P1, MED15P9, CCDC74B, VASN, POTEF,
GLYR1, SMIM22, ROGDI, SEPTIN12, HBM, MIR3679, HBA2, ZBBX, POTEE, NAA60, PPL, GOLIM4, NTHL1, NHERF2, DEFB119, LRRC77P, LOC440910, LINC00242, DACT2, IL32, CLCN7, ZNF500, CASP16P, SCFD2, LYPD1,
MGRN1, EDAR, HNMT, CYP27C1, POLR2D, LOC100506922, ERCC3, MAP3K2, IWS1, PROC, MIR4783, GYPC, AADACL2, NMRAL1, DNAJA3, CDIP1, HMOX2, RBM44, RANBP2, CCNT2, MIR551B, ARL9, AMMECR1L, MEIOB, SRP72,
PPAT, AASDH, PAICS, HEBP2, PACRG, HS3ST6, CXCR4, DLL1, ERVMER34-1, ALDH8A1, CTDP1, ZG16B, RGPD3, PLGLA, CDIPTOSP, MIR4644, LIMS4, LINC01106, LOC100288570, RGPD6, SUCNR1, AADAC, LINC01618, LINC00574, TMEM221,
RASL11B, SOWAHC, ATP9B, TMEM161A, CDIPT, CEP135, HAUS8, UBALD1, CLASP1, FAM120B, NXNL1, NUDT16L1, LOC154449, DNAAF8, ANKS3, HBZ, ELAVL2, MIR4265, SH3RF3-AS1, LOC729603, FOCAD, MZT2A, CCDC74A, POTEKP, TUBA3D,
LOC150776, MIR4784, MIR3145, LINC01120, RNF151, GFER, TBL3, NOXO1, ZNF598, SNORA64, SNHG9, MSRB1, NPW, SNORA10, SYNGR3, RPL3L, SNORA78, RPS2, NDUFB10, LOC401010, LOC100507460, SLC22A1, MPG, RHBDF1, LINC01191,
NHSL1, LINC03124, ULBP3, SLC5A7, LINC00254, WDR33, NPRL3, SEPTIN10, MVP, COLGALT1, YY1P2, SMOC2, NFATC1, RBFOX1, CCNT2-AS1, ACMSD, C18orf61, MIR4449, SNORA26, DANCR, C16orf96, GLI2, CAHM, UXS1, MEF2B,
RNU4ATAC, TFAP4, SIN3B, ECRG4, F2RL3, PDE10A, SNRNP25, SFT2D3, SEZ6L2, PTPRK, LMLN, ZNF236, RPS6KA2, RAET1L, RAET1K, ULBP2, PAGR1, KIF22, MAZ, PRRT2, ZG16, POLR3K, C16orf54, SPMAP2L, SRL,
MIR5590, PPP1R14C, MIR1913, LIMS1, EPB41L4A, CRACD, LOC100507501, LINC01192, GJA1, BCL2L11, UNC13A, ULBP1, EXOC1, LOC100499194, ACTR3, LOC400997, NIBAN3, CDRT15P3, PGLS, ARFGEF3, SNORA33, SNORD101, SNORD100, RPS12, SLC18B1,
IGF2R, LOC100653225, NXPH2, CEP43, MIR3939, RNASET2, ESPNL, USP46-DT, USP46, MPV17L2, RAB3A, KCNG2, NREP-AS1, ECT2, ERICH6, VNN2, HOPX, EPB41L2, TCF4, SYCE2, MIR5695, VNN3P, DHPS, FIP1L1, HECA,
KCTD13, CLVS2, PACRGL, SLC6A10PB, C16orf89, LRRC66, SPATA18, SGCB, PDE4C, SNX29, SEC14L5, IL1B, CPAMD8, SLC27A1, IL1A, QPRT, IL36A, IL36G, UTRN, SPOPL, IL36B, LOC100128130, PBOV1, KBTBD11, THBS2,
MED23, ANKRD18DP, TNPO2, LOC648044, FBXW9, MIR4435-2, SNORD41, ABRACL, MIR4435-2HG, ENPP3, CTAGE9, OR2A4, MIR1263, IFI30, QKI, SLC5A5, RPL18A, SNORA68, PIK3R2, ARG1, LOC100131655, SULT1C4, XYLT1, LOC644145, SALL3,
ASPHD1, TIAM2, LOC100507334, HOMER3, OSTN, DDX49, ECT2L, RAET1G, NAGPA-AS1, NAGPA, MTLN, MCPH1, MYOM2, SLC20A1, FLJ42351, NT5DC4, CKAP2L, LOC645321, ZNF728, RTBDN, DCUN1D4, ANAPC1, MAST1, MERTK, TRIR,
MIR4771-2, KLF1, GCDH, DNASE2, VNN1, DTNA, ZNF730, CLDN22, CENPW, LOC729966, RGPD8, ZC3H8, PLEKHG1, ZC3H6, WDR83, WDR83OS, FARSA, PACRG-AS1, CALR, MAN2B1, HSPBAP1, CCR6, OPRM1, LAMA2, RAD23A,
SULT1C5P, TMEM200A, NPHP1, CLDN20, DCAF15, SLC22A2, TFCP2L1, PRKACA, ASF1B, GPR17, EPB41L4A-AS2, MPC1, TFB1M, IQCN, DDX18, LOC100508631, ARHGEF10, IL1RN, IL37, RAET1E-AS1, LOC100507373, DDX11L10, ICAM4, PSMB1, MIR3188,
JUND, CPPED1, PDCD2, TBP, SLC44A2, LOC100505853, DNAH8, RPS6KA2-IT1, MIR596, LOC400661, CDKN2B-AS1, C6orf118, MAP3K4, LNX1, GPR39, FBLN7, IL21R-AS1, AP1M2, LINC00473, CDKN2D, IL36RN, KRI1, DNM2, PDCL2, ANGPT2,
GADD45GIP1, JAK3, DAND5, TTL, POLR1B, CHCHD5, IL27RA, NFIX, PDE4A, MIR548H5, LOC643623, CDC37, MIR1181, TMEM87B, TMEM185B, FBXO15, SLC66A2, MAP1S, TYK2, NCK2, AIRN, TAAR3P, TAAR1, AFDN-DT, TAAR2,
IL38, RALB, LOC339298, REPS1, NMU, ADGRL1, ATG4D, LOC100507477, KEAP1, TAAR6, PARD6G, MIR4466, CCDC28A, LOC100507462, TIMM21, LINC00602, ICAM5, NIFK-AS1, MAST3, TSN, SDIM1, KIAA0408, NIFK, SPINK2, TAAR9,
IL21R, LNX1-AS1, PSD4, SMIM21, RNASEH2A, PRDX2, SLC22A3, SAMD3, ENPP1, PARD6G-AS1, CRTC1, UPF1, ICAM1, CUBN, CC2D1A, DYNLT1, SCNN1B, MGAT5, CDKN2B, GET3, COMP, DOC2A, HIRIP3, KCNN2, IGFBPL1,
DKFZp451B082, KCNN1, RFX1, TMEM219, TAOK2, INO80E, CDKN2A, TLCD3B, FIMP1, FCHO1, RECQL, ALDOA, MBP, TMEM181, PPP4C, TBX6, YPEL3, MAS1, TBPL1, TCF21, SAMD1, C19orf67, CDH7, IQCK, ARID1B,
IGFBP7-AS1, ILF3-DT, RSL1D1, PODNL1, PTGR3, AGPAT4-IT1, LIMS2, MIR4718, TSHZ1, GRM1, LINC01312, BCAR4, TAAR5, LYL1, ZNF516, MIR3668, MIR4748, LOC100129297, ILF3, TRMT1, TXLNB, CDR2, POLR3E, TXNDC11, TAAR8,
GYS2, GOLT1B, MIR588, CARM1, XPO6, C19orf38, ADNP2, HDDC2, STX11, LOC100287015, ARRDC2, KIT, TEKT5, SPX, IYD, TIMM29, YIPF2, SMARCA4, HAPSTR1, PALM3, LOC100131395, STX7, AKAP8L, WIZ, MIR1470,
AKAP8, TSLIG2, USP31, GRIN2A, RABL2A, CLOCK, TMEM182, MIR1238, KLHL26, SLC67A2, RASAL3, LOC100506473, RLN3, TCP10L2, RPL23AP7, WASH2P, DDX11L2, MIR1302-3, FAM138B, AGPAT4, LOC100289495, LOC645434, TMEM165, GPR31, SAMD5,
ARHGEF26-AS1, ABCC1, CDKN2A-AS1, S1PR5, ZKSCAN2, NOX3, APC, SNN, ZNF521, DEFA5, GSPT1, LOC730183, FBRS, SCAF8, PRR14, MRPS9, GPRC5B, LINC01101, FLJ44313, RAET1E, AQP8, TBXT, NHSL1-AS1, PRKCSH, ODAD3,
SRP19, PNLDC1, LPAL2, CRLF1, HEY2, ALDH1B1, L3MBTL3, MAP7, GCC2, LOC100506422, DPP10-AS1, UBA52, REX1BD, KXD1, MRPL18, VPS35L, RRN3P3, BEST2, LDLR, ELL, MIR5684, JUNB, RAB32, FKBP8, BRME1,
TCP1, CCDC124, ACAT2, SNORA20, LOC100129518, EPM2A, HOOK2, SNORA29, LOC113230, SOD2, DEFA4, COG7, GGA2, UBFD1, PALB2, EARS2, NDUFAB1, DCTN5, PLK1, LOC100505564, WTAP, TXNL4A, HSBP1L1, DEXI, SLC2A12,
LOC441179, LINC01558, GSG1L, ABAT, CERS1, EPB41L4A-AS1, SNORA13, GDF1, FBXO5, MTRF1L, MIR4782, SLC35F5, DEFA1B, DEFA3, DEFA1, DEFT1P2, DEFT1P, LOC100507530, RBFADN, LINGO2, SMG1P1, NPIPB5, XKR5, BRD4, OTOAP1,
LITAF, KDR, ZC3H7A, FHL2, LINC01013, STEAP3, IGFBP7, MTHFD1L, CITED2, KNOP1, MIR548AJ1, SRD5A3-AS1, ERN2, TICAM2, TMED7-TICAM2, TMED7, KLF2, LOC100506486, TMED1, MIR199A1, SCNN1G, UQCRC2, MTFR2, MIR638, QTRT1,
FNDC1, AGPAT5, LSM4, MOB3B, COPE, NACC1, TGFBRAP1, PAX8, MIR4659A, MIR4659B, SYNE1-AS1, EEF2K, YTHDC2, THEMIS, TMEM177, BCLAF1, LOC731605, SRCAP, LDHB, LOC100132735, PAX8-AS1, B3GNT3, INSL3, RSPH3, LNX1-AS2,
PYROXD1, PHKG2, CFAP119, REST, DEFA10P, COX7A2, CDC50A, STXBP5-AS1, DCP2, LOC100862671, RNF40, ZBTB2, ZNF629, TMEM242, LYRM1, CLEC16A, PTGER1, CORO1A, INHBB, ISYNA1, TMEM59L, DCUN1D3, ESR1, SLCO1A2, TAGAP,
SNORA30, ZGLP1, IAPP, RBFA, IL12RB1, SSBP4, RPL21P44, RGL3, ALG1, EPOR, SWSAP1, RAB3D, TMEM205, CCDC159, PLPPR2, BMERB1, OSTCP1, TSPAN16, MARCO, TMEM186, PLXDC2, LINC01239, MIR31HG, FOXD4L1, REEP5,
EN1, ABCC6, EPHX3, GDPD3, NANOS3, CFAP221, IFNE, MIR31, TNFRSF17, MAP3K5, NR1H2, ICAM3, PEX7, NCOA7, C18orf63, NAPSA, NPIPB4, ZSWIM4, LOC390705, LOC100507221, TP53TG3D, UNC93A, CCDC93, SFT2D1, DEFB136,
PRR18, CNKSR3, PLAA, AIG1, EPB41L5, DBI, SLC35D3, ZNF729, IER2, SLX1A-SULT1A3, SLX1A, LOC613037, LOC613038, SULT1A3, BOLA2B, RAVER1, DMRTA1, FEM1C, NDUFV2, STX10, LINC01010, MIR1273C, C1QL2, PLG, IFNA1,
VWA3A, ZNG1B, ZNF785, ZNF689, SRD5A3, TULP4, IPCEF1, LOC647086, CNN1, ECSIT, ELOF1, CCN2, TMBIM6, GDE1, LRRC19, LOC647208, TP53TG3B, TP53TG3C, ELAVL3, ZNF764, ZC3H12D, RRN3P1, AP1M1, FAM32A, RAB8A,
GPR45, MYCT1, PDGFRA, PDE7B, ZNF91, HS3ST2, LOC100506804, MAPK3, ZDHHC14, IFNA8, IFT74, LOC100288619, ERI2, LOC81691, ACSM3, PGGT1B, NOA1, POLR2B, MOSMO, RGS17, IFNA6, MIR1202, DEFB134, ZNF747, DEFB135,
GTPBP4, PKN1, MIR639, DNAJB1, MARF1, KLHL9, IFNA2, IFNA13, SHPRH, WDR37, FBXO30, SETD1A, GIPC1, FDX2, LOC400499, IFNA22P, IFNA5, LOC100507557, SMG1P5, UCA1, SNRPGP15, C19orf53, TRIM36, ARMC5, PDZD9,
TUBA1C, CCDC112, PGPEP1, GSX2, HSH2D, MIR181D, MIR181C, MIR24-2, MIR27A, MIR23AHG, MIR23A, LINC00908, HSD3B7, POLD1, NHEG1, IL20RA, PRKCB, CTF1, FBXL19-AS1, MIR762, BCL7C, FBXL19, GS1-24F4.2, TGFB1I1, SASH1,
MIR3179-3, MIR3180-3, NOMO2, FDFT1, LOC100506797, LOC285000, INSIG2, ABCC6P1, SHISA9, UMOD, SLC5A2, GP2, LOC100130100, NEK11, ASIC1, MIR3189, PIEZO2, RMND1, MIR3680-1, SMG1P3, MIR3680-2, SLC7A5P2, IGSF6, METTL9, EYA4,
GDF15, SNX29P1, LOC100190986, NPIPB3, OTOA, CYB5A, PHACTR2, TMC5, MANSC1, LPA, LRRC25, KCNA7, SNRNP70, LOC400654, TEK, SPC24, NTF4, OR10H2, CAMK1D, OR10H3, FMNL3, PRPF40B, NAPSB, CCP110, ADGB,
ZNF768, TUSC1, FAM186B, ZNF98, DNAJC22, MIR548W, PTPN4, C2orf76, STX4, SYNE1, CLDN1, NOMO1, SLC6A10P, ST8SIA1, ZNF653, LOC729658, SHB, IFNA17, CHP2, IFNA14, TECR, OR10H1, ZNF688, TSSK1B, SMARCD1,
NDE1, SLC25A51, MRI1, IFNA7, IFNA10, IFNA16, CACNA1A, COMMD3-BMI1, BMI1, COMMD3, HIVEP2, MIR3692, IFNA4, LOC100289290, TMC7, LOC285740, NDUFB7, PRPH, CIB3, MIR484
